Organism: Homo sapiens
Source: DGIdb

Targets (5):
- ALK (ALK receptor tyrosine kinase): JAX-CKB
- BRAF (B-Raf proto-oncogene, serine/threonine kinase): JAX-CKB
- EML4 (EMAP like 4): JAX-CKB
- MDM2 (MDM2 proto-oncogene): inhibitor; GuideToPharmacology, JAX-CKB, TTD
- TP53 (tumor protein p53): JAX-CKB

Compound: MILADEMETAN
